Organism: Mus musculus
Source: MSigDB 2026.2.Mm, Mammalian Phenotype Ontology

Members (27):
- Agpat2 (1-acylglycerol-3-phosphate O-acyltransferase 2)
- Fam20c (FAM20C, golgi associated secretory pathway kinase)
- Nfic (nuclear factor I/C)
- Postn (periostin, osteoblast specific factor)
- Smpd3 (sphingomyelin phosphodiesterase 3, neutral)
- Alpl (alkaline phosphatase, liver/bone/kidney)
- 4930453N24Rik (RIKEN cDNA 4930453N24 gene)
- Grem2 (gremlin 2, DAN family BMP antagonist)
- Notum (notum palmitoleoyl-protein carboxylesterase)
- Tcirg1 (T cell, immune regulator 1, ATPase, H+ transporting, lysosomal V0 protein A3)
- Sp6 (trans-acting transcription factor 6)
- Dmp1 (dentin matrix protein 1)
- Tnn (tenascin N)
- Ano5 (anoctamin 5)
- Itga11 (integrin alpha 11)
- Csf1 (colony stimulating factor 1 (macrophage))
- Bcl11b (B cell leukemia/lymphoma 11B)
- Irx1 (Iroquois homeobox 1)
- Runx2 (runt related transcription factor 2)
- Wnt10a (WNT family member 10A)
- Ssu2 (ssu-2 homolog)
- Pax9 (paired box 9)
- Ostm1 (osteopetrosis associated transmembrane protein 1)
- Dspp (dentin sialophosphoprotein)
- Cpne7 (copine VII)
- Sp3 (trans-acting transcription factor 3)
- Col1a1 (collagen, type I, alpha 1)

Gene set: MP_ABNORMAL_DENTIN_MORPHOLOGY
any structural anomaly in the hard portion of the tooth surrounding the pulp, covered by enamel on the crown and cementum on the root
Exact source: MP:0002818
